SIRPA (Homo sapiens): relations recorded in MSigDB transcription factor motif sets

SIRPA has its expression controlled by AR; CEBPA; CEBPB; ELK1; ESR1; ESRRA; FOXN1; FOXO4; MEF2A; SP1; SPI1; TCF3; ZEB1.